Panel: Immune_markers_WTS_UMCCR
Species: Homo sapiens
Database: PanelApp Australia gene panels (green: diagnostic grade; amber: borderline; red: low evidence)
Parent terms: is a Cancer

Genes on the panel (71):
- ADORA2A (adenosine A2a receptor): green, (unknown)
- BTLA (B and T lymphocyte associated): green, (unknown)
- CCL2 (C-C motif chemokine ligand 2): green, (unknown)
- CCN2 (cellular communication network factor 2): green, (unknown)
- CCR2 (C-C motif chemokine receptor 2): green, (unknown)
- CD160 (CD160 molecule): green, (unknown)
- CD163 (CD163 molecule): green, (unknown)
- CD19 (CD19 molecule): green, (unknown)
- CD2 (CD2 molecule): green, (unknown)
- CD244 (CD244 molecule): green, (unknown)
- CD27 (CD27 molecule): green, (unknown)
- CD274 (CD274 molecule): green, (unknown)
- CD28 (CD28 molecule): green, (unknown)
- CD38 (CD38 molecule): green, (unknown)
- CD3D (CD3 delta subunit of T-cell receptor complex): green, (unknown)
- CD3E (CD3 epsilon subunit of T-cell receptor complex): green, (unknown)
- CD3G (CD3 gamma subunit of T-cell receptor complex): green, (unknown)
- CD4 (CD4 molecule): green, (unknown)
- CD40 (CD40 molecule): green, (unknown)
- CD40LG (CD40 ligand): green, (unknown)
- CD79B (CD79b molecule): green, (unknown)
- CD80 (CD80 molecule): green, (unknown)
- CD86 (CD86 molecule): green, (unknown)
- CD8A (CD8 subunit alpha): green, (unknown)
- CD8B (CD8 subunit beta): green, (unknown)
- COL1A1 (collagen type I alpha 1 chain): green, (unknown)
- CSF1R (colony stimulating factor 1 receptor): green, (unknown)
- CTLA4 (cytotoxic T-lymphocyte associated protein 4): green, (unknown)
- CXCL10 (C-X-C motif chemokine ligand 10): green, (unknown)
- CXCL8 (C-X-C motif chemokine ligand 8): green, (unknown)
- CXCL9 (C-X-C motif chemokine ligand 9): green, (unknown)
- CXCR6 (C-X-C motif chemokine receptor 6): green, (unknown)
- ENTPD1 (ectonucleoside triphosphate diphosphohydrolase 1): green, (unknown)
- EOMES (eomesodermin): green, (unknown)
- ESM1 (endothelial cell specific molecule 1): green, (unknown)
- FAP (fibroblast activation protein alpha): green, (unknown)
- FOXP3 (forkhead box P3): green, (unknown)
- GATA3 (GATA binding protein 3): green, (unknown)
- GZMA (granzyme A): green, (unknown)
- GZMB (granzyme B): green, (unknown)
- HAVCR2 (hepatitis A virus cellular receptor 2): green, (unknown)
- ICOS (inducible T cell costimulator): green, (unknown)
- ICOSLG (inducible T cell costimulator ligand): green, (unknown)
- IDO1 (indoleamine 2,3-dioxygenase 1): green, (unknown)
- IFNG (interferon gamma): green, (unknown)
- IL10 (interleukin 10): green, (unknown)
- IL1B (interleukin 1 beta): green, (unknown)
- IL6 (interleukin 6): green, (unknown)
- ITGAE (integrin subunit alpha E): green, (unknown)
- KLRD1 (killer cell lectin like receptor D1): green, (unknown)
- LAG3 (lymphocyte activating 3): green, (unknown)
- MS4A1 (membrane spanning 4-domains A1): green, (unknown)
- MX1 (MX dynamin like GTPase 1): green, (unknown)
- PDCD1 (programmed cell death 1): green, (unknown)
- PDCD1LG2 (programmed cell death 1 ligand 2): green, (unknown)
- PECAM1 (platelet and endothelial cell adhesion molecule 1): green, (unknown)
- PRDM1 (PR/SET domain 1): green, (unknown)
- PRF1 (perforin 1): green, (unknown)
- PTGS2 (prostaglandin-endoperoxide synthase 2): green, (unknown)
- RIGI (RNA sensor RIG-I): green, (unknown)
- STAT1 (signal transducer and activator of transcription 1): green, (unknown)
- TBX21 (T-box transcription factor 21): green, (unknown)
- TGFB1 (transforming growth factor beta 1): green, (unknown)
- THBS2 (thrombospondin 2): green, (unknown)
- TNF (tumor necrosis factor): green, (unknown)
- TNFRSF14 (TNF receptor superfamily member 14): green, (unknown)
- TNFRSF18 (TNF receptor superfamily member 18): green, (unknown)
- TNFRSF4 (TNF receptor superfamily member 4): green, (unknown)
- TNFRSF9 (TNF receptor superfamily member 9): green, (unknown)
- TNFSF4 (TNF superfamily member 4): green, (unknown)
- VSIR (V-set immunoregulatory receptor): green, (unknown)
